Organism: Mus musculus
Source: Rat Genome Database disease ontology annotations
Evidence codes: IDA direct assay; ISO sequence orthology

Genes annotated directly (5):
- Tnf (tumor necrosis factor): ISO PMID:18093430
- Sod1 (superoxide dismutase 1, soluble): IDA PMID:15531919
- Tlr4 (toll-like receptor 4): ISO PMID:18093430
- Hmox1 (heme oxygenase 1): ISO from CTD PMID:21253390
- Edn1 (endothelin 1): ISO from CTD PMID:7967349

Disease: hepatorenal syndrome
An acute kidney failure that is characterized by severe renal vasoconstriction.
Identifier: DOID:11823
Parent terms: is a syndrome; is a acute kidney failure; is a liver disease
